Primordial germ cell, Undefined
Homo sapiens, CellMarker 2.0

Cell Ontology: CL:0000670
Papers: Robust In Vitro Induction of Human Germ Cell Fate from Pluripotent Stem Cells. Cell stem cell 2015 (PMID 26189426)
Tissue: Undefined
Condition: normal

Marker genes (20):
- DDX4 (DEAD-box helicase 4): reported as VASA; company (PMID )
- DPPA3 (developmental pluripotency associated 3): company (PMID )
- EPCAM (epithelial cell adhesion molecule): experiment (PMID 26189426)
- FUT4 (fucosyltransferase 4): reported as CD15, SSEA-1; company (PMID )
- IFITM1 (interferon induced transmembrane protein 1): company (PMID )
- IFITM2 (interferon induced transmembrane protein 2): company (PMID )
- IFITM3 (interferon induced transmembrane protein 3): company (PMID )
- Integrin alpha-6: experiment (PMID 26189426)
- NANOS2 (nanos C2HC-type zinc finger 2): company (PMID )
- OCT1: company (PMID )
- OCT4A: company (PMID )
- OCT4B: company (PMID )
- POU5F1 (POU class 5 homeobox 1): company (PMID )
- PRDM1 (PR/SET domain 1): reported as BLIMP1; company (PMID )
- PRDM14 (PR/SET domain 14): company (PMID )
- PUM2 (pumilio RNA binding family member 2): company (PMID )
- SMAD1 (SMAD family member 1): company (PMID )
- SMAD4 (SMAD family member 4): company (PMID )
- SMAD5 (SMAD family member 5): company (PMID )
- SOX2 (SRY-box transcription factor 2): company (PMID )
